GO term: extrinsic component of intraperoxisomal membrane
Species: Aspergillus nidulans FGSC A4
Database: Gene Ontology annotations
Description: The component of the intraperoxisomal membrane consisting of gene products and protein complexes that are loosely bound to one of its surfaces, but not integrated into the hydrophobic region.
Identifier: GO:0005780
Synonyms: extrinsic to intraperoxisomal membrane
Parent terms: is a extrinsic component of organelle membrane; part of peroxisomal membrane
Aspect: cellular component
Evidence codes: IEA electronic annotation

Genes annotated directly (1):
- ANIA_04579 (uncharacterized protein): located in, IEA
